choroiditis
Homo sapiens, Rat Genome Database disease ontology annotations

Inflammation of the choroid.

Identifier: DOID:11406
Parent terms: is a posterior uveitis; is a choroid disease
Child terms with annotated genes: chorioretinitis (7); Multifocal Choroiditis (1)
Evidence codes: ISO sequence orthology

Genes annotated directly (1):
- IFNG (interferon gamma): ISO PMID:10227812

Further genes annotated to more specific terms (8):
IL6, IL10, ERAP2, COL2A1, CXCL8, IL2, HLA-B, CFH
